lipoxygenase mediated pathway of arachidonic acid metabolism
Rattus norvegicus, Rat Genome Database Pathway Ontology annotations

Lipoxygenase pathway is one of three major routes of arachidonic acid oxygenation

Identifier: PW:0000462
Parent terms: is a arachidonic acid metabolic pathway
Child terms with annotated genes: leukotriene metabolic pathway (4)
Evidence codes: IDA direct assay; IMP mutant phenotype; ISO sequence orthology; ISS sequence or structural similarity

Genes annotated directly (9):
- Alox12 (arachidonate 12-lipoxygenase, 12S type): ISS PMID:15896353
- Alox12b (arachidonate 12-lipoxygenase, 12R type): ISS PMID:12432922
- Alox12e (arachidonate 12-lipoxygenase, epidermal): ISS PMID:12432922
- Alox15 (arachidonate 15-lipoxygenase): IDA PMID:8117750
- Alox15b (arachidonate 15-lipoxygenase, type B): ISS PMID:12432923
- Alox5 (arachidonate 5-lipoxygenase): IMP PMID:15107407; ISO PMID:17517102
- Alox5ap (arachidonate 5-lipoxygenase activating protein): IDA PMID:2300173; ISO PMID:17517102; ISO PMID:18945963
- Lta4h (leukotriene A4 hydrolase): ISO PMID:17517102
- Ltc4s (leukotriene C4 synthase): ISO PMID:17517102
